GO term: complement component C1 complex
Species: Gallus gallus
Database: Gene Ontology annotations
Description: A protein complex composed of six subunits of C1q, each formed of the three homologous polypeptide chains C1QA, C1QB, and C1QB, and tetramer of two C1QR and two C1QS polypeptide chains.
Identifier: GO:0005602
Parent terms: is a extracellular protein-containing complex
Aspect: cellular component
Evidence codes: IBA biological aspect of ancestor; IEA electronic annotation

Genes annotated directly (2):
- C1QA (complement C1q A chain): part of, IBA; IEA
- C1S (complement C1s): part of, IEA
